microRNA set: cellular response to type I interferon
Species: Homo sapiens
Database: miEAA, miRPathDB GO Biological process mature

microRNAs (1):
hsa-miR-146a-5p
